Plasmodium cynomolgi strain B: curated Gene Ontology annotations
Source: UniProt-GOA
Evidence codes: IDA direct assay

5'-methylthioadenosine deaminase activity (molecular function, GO:0090614)
- ADA (Adenosine deaminase): enables, IDA PMID:19728741

adenosine deaminase activity (molecular function, GO:0004000)
- ADA: enables, IDA PMID:19728741
